# Multiple pterygia

Organism: Homo sapiens
Source: Human Phenotype Ontology gene annotations

Genes with this phenotype in their diseases (4):
- CHRNA1 (cholinergic receptor nicotinic alpha 1 subunit): lethal multiple pterygium syndrome (OMIM:253290)
- CHRND (cholinergic receptor nicotinic delta subunit): lethal multiple pterygium syndrome (OMIM:253290)
- CHRNG (cholinergic receptor nicotinic gamma subunit): lethal multiple pterygium syndrome (OMIM:253290); Autosomal recessive multiple pterygium syndrome (ORPHA:2990, very frequent)
- MYH3 (myosin heavy chain 3): contractures, pterygia, and spondylocarpotarsal fusion syndrome 1A (OMIM:178110); Autosomal recessive multiple pterygium syndrome (ORPHA:2990, very frequent)

Identifier: HP:0001040
Parent terms: is a Pterygium
